Set: MP_ABNORMAL_SYNAPTIC_VESICLE_MORPHOLOGY
Species: Mus musculus
Database: MSigDB 2026.2.Mm, Mammalian Phenotype Ontology
Description: any structural anomaly of the small, membrane bound sacs that contain various neurotransmitter molecules that are concentrated at pre-synaptic membranes and release the neurotransmitters by fusion of these vesicles with the presynaptic membrane, followed by exocytosis of their contents
Exact source: MP:0004769

Members (51):
Ap1s2, Apoe, Slc30a3, Camk2a, Syde1, Nedd4, Eps15l1, Mecp2, C3, Stx1b, Slc17a7, Dnm1, Fgf7, Cttnbp2, Lrrtm1, Clta, Cacng2, Fgf22, Cdh2, Slc18a2, Slc17a6, Atp6v0a1, Syn2, Pacsin1, Kif1b,
Ston2, Ap3m2, Map6, Snap91, Cltb, Madd, Unc13a, Stx1a, Pcdh17, Erc2, Fgfr2, Pclo, Fmr1, Kif1a, Nbea, Mical1, Stmn2, Bsn, Clcn3, Pfn2, Igsf21, Col13a1, Dnajc6, Elovl4, Gdi1,
Tnr
